Organism: Homo sapiens
Source: Enrichr library lncHUB lncRNA Co-Expression
Set type: genes whose expression correlates most with the named gene across public RNA-seq samples
Resource: https://amp.pharm.mssm.edu/lnchub/

Genes (100):
- PGA3 (pepsinogen A3)
- TESC (tescalcin)
- GMPPB (GDP-mannose pyrophosphorylase B)
- YIPF1 (Yip1 domain family member 1)
- BHLHA15 (basic helix-loop-helix family member a15)
- PRAC2 (PRAC2 small nuclear protein)
- SGSM3 (small G protein signaling modulator 3)
- P2RX2 (purinergic receptor P2X 2)
- GLB1L2 (galactosidase beta 1 like 2)
- RABEP2 (rabaptin, RAB GTPase binding effector protein 2)
- LCN9 (lipocalin 9)
- TM9SF3 (transmembrane 9 superfamily member 3)
- SACK1E (scaffolding CK1 anchoring protein E)
- CRISP1 (cysteine rich secretory protein 1)
- TMEM214 (transmembrane protein 214)
- RNASE12 (ribonuclease A family member 12 (inactive))
- PNPLA7 (patatin like domain 7, lysophospholipase)
- KLK4 (kallikrein related peptidase 4)
- AP2A2 (adaptor related protein complex 2 subunit alpha 2)
- PATE2 (prostate and testis expressed 2)
- NPDC1 (neural proliferation, differentiation and control 1)
- GPX5 (glutathione peroxidase 5)
- HID1 (HID1 domain containing)
- TECPR1 (tectonin beta-propeller repeat containing 1)
- FBXL8 (F-box and leucine rich repeat protein 8)
- SPINK2 (serine peptidase inhibitor Kazal type 2)
- SPINT3 (serine peptidase inhibitor, Kunitz type 3)
- FAAH (fatty acid amide hydrolase)
- KCNQ1 (potassium voltage-gated channel subfamily Q member 1)
- FKBP2 (FKBP prolyl isomerase 2)
- DEFB125 (defensin beta 125)
- DEFB110 (defensin beta 110)
- UNC13B (unc-13 homolog B)
- WFDC9 (WAP four-disulfide core domain 9)
- PATE4 (prostate and testis expressed 4)
- SSR4 (signal sequence receptor subunit 4)
- GMDS (GDP-mannose 4,6-dehydratase)
- TSPAN1 (tetraspanin 1)
- TRPM4 (transient receptor potential cation channel subfamily M member 4)
- GRXCR1 (glutaredoxin and cysteine rich domain containing 1)
- AGR2 (anterior gradient 2, protein disulphide isomerase family member)
- FAM107B (family with sequence similarity 107 member B)
- CREB3L1 (cAMP responsive element binding protein 3 like 1)
- DEFB131A (defensin beta 131A)
- GALNT12 (polypeptide N-acetylgalactosaminyltransferase 12)
- MUC6 (mucin 6, oligomeric mucus/gel-forming (gene/pseudogene))
- ARFIP2 (ARF interacting protein 2)
- NUDT8 (nudix hydrolase 8)
- CHRNA2 (cholinergic receptor nicotinic alpha 2 subunit)
- TMED3 (transmembrane p24 trafficking protein 3)
- ARHGEF37 (Rho guanine nucleotide exchange factor 37)
- C9orf152 (chromosome 9 open reading frame 152)
- DEFB134 (defensin beta 134)
- SEMG1 (semenogelin 1)
- TFF2 (trefoil factor 2)
- TRIM68 (tripartite motif containing 68)
- PRAC1 (PRAC1 small nuclear protein)
- GATA2 (GATA binding protein 2)
- LENG9 (leukocyte receptor cluster member 9)
- NANS (N-acetylneuraminate synthase)
- FAM3B (FAM3 metabolism regulating signaling molecule B)
- SLCO2A1 (solute carrier organic anion transporter family member 2A1)
- STYK1 (STY kinase 1)
- C1QTNF9B (C1q and TNF related 9B)
- SLC44A4 (solute carrier family 44 member 4)
- PATE1 (prostate and testis expressed 1)
- WNT9B (Wnt family member 9B)
- PGC (progastricsin)
- MCF2 (MCF.2 cell line derived transforming sequence)
- LRRC26 (leucine rich repeat containing 26)
- AQP5 (aquaporin 5)
- ANO7 (anoctamin 7)
- DEFB112 (defensin beta 112)
- OSBPL7 (oxysterol binding protein like 7)
- HYI (hydroxypyruvate isomerase (putative))
- GOLM1 (golgi membrane protein 1)
- PTGS2 (prostaglandin-endoperoxide synthase 2)
- SERPINB6 (serpin family B member 6)
- PGAP2 (post-GPI attachment to proteins 2)
- MESP1 (mesoderm posterior bHLH transcription factor 1)
- EDDM3B (epididymal protein 3B)
- CRACR2B (calcium release activated channel regulator 2B)
- DHRS7 (dehydrogenase/reductase 7)
- DEFB127 (defensin beta 127)
- TRPV6 (transient receptor potential cation channel subfamily V member 6)
- KLK3 (kallikrein related peptidase 3)
- SPDEF (SAM pointed domain containing ETS transcription factor)
- TEDDM1 (transmembrane epididymal protein 1)
- PATE3 (prostate and testis expressed 3)
- CANT1 (calcium activated nucleotidase 1)
- CYP4F8 (cytochrome P450 family 4 subfamily F member 8)
- ARHGAP6 (Rho GTPase activating protein 6)
- ARFGAP3 (ARF GTPase activating protein 3)
- DEFB129 (defensin beta 129)
- TMEM125 (transmembrane protein 125)
- GMPPA (GDP-mannose pyrophosphorylase A)
- MFSD2A (MFSD2 lysolipid transporter A, lysophospholipid)
- SEMG2 (semenogelin 2)
- DEFB132 (defensin beta 132)
- EDDM3A (epididymal protein 3A)

Gene list: LINC02688
